# cone photoreceptor outer segment

Organism: Mus musculus
Source: Gene Ontology annotations
Aspect: cellular component
Evidence codes: IBA biological aspect of ancestor; IDA direct assay; IEA electronic annotation; ISO sequence orthology

The outer segment of a vertebrate cone photoreceptor that contains membrane discs that are contiguous with the ciliary membrane and containing opsin photoreceptor proteins.

Genes annotated directly (11):
- Guca1a (guanylate cyclase activator 1a (retina)): is active in, IBA | located in, IDA PMID:9620085; IEA; ISO
- Slc24a2 (solute carrier family 24 (sodium/potassium/calcium exchanger), member 2): located in, IDA PMID:27580676
- Gnat2 (G protein subunit alpha transducin 2): located in, IDA PMID:23516284
- Gnb5 (guanine nucleotide binding protein (G protein), beta 5): located in, IDA PMID:11262419
- Gngt2 (guanine nucleotide binding protein (G protein), gamma transducing activity polypeptide 2): located in, IDA PMID:23516284
- Tmem237 (transmembrane protein 237): located in, IDA (part of retina) PMID:20375344
- Gnb3 (guanine nucleotide binding protein (G protein), beta 3): located in, IDA PMID:23516284
- Slc24a4 (solute carrier family 24 (sodium/potassium/calcium exchanger), member 4): located in, IDA PMID:28650316
- Rd3 (retinal degeneration 3): located in, IDA PMID:21078983
- Guca1b (guanylate cyclase activator 1B): is active in, IBA | located in, IEA; ISO
- Rgs9 (regulator of G-protein signaling 9): located in, IDA PMID:11262419

Identifier: GO:0120199
Parent terms: is a photoreceptor outer segment
